Organism: Homo sapiens
Source: Enrichr library GeDiPNet 2023
Set type: genes associated with a disease
Resource: http://gedipnet.bicnirrh.res.in/

Genes (38):
- USP45 (ubiquitin specific peptidase 45)
- CEP290 (centrosomal protein 290)
- ABCA4 (ATP binding cassette subfamily A member 4)
- RDH12 (retinol dehydrogenase 12)
- KCNJ13 (potassium inwardly rectifying channel subfamily J member 13)
- TUBB4B (tubulin beta 4B class IVb)
- GDF6 (growth differentiation factor 6)
- CRX (cone-rod homeobox)
- LCA5 (lebercilin LCA5)
- ZFYVE26 (zinc finger FYVE-type containing 26)
- LRAT (lecithin retinol acyltransferase)
- SPATA7 (spermatogenesis associated 7)
- GUCY2D (guanylate cyclase 2D, retinal)
- CRB1 (crumbs cell polarity complex component 1)
- PDE6A (phosphodiesterase 6A)
- RP2 (RP2 activator of ARL3 GTPase)
- MERTK (MER proto-oncogene, tyrosine kinase)
- NR2E3 (nuclear receptor subfamily 2 group E member 3)
- MKS1 (MKS transition zone complex subunit 1)
- RD3 (RD3 regulator of GUCY2D)
- AIPL1 (AIP like 1 HSP90 co-chaperone)
- NMNAT1 (nicotinamide nucleotide adenylyltransferase 1)
- RPGRIP1 (RPGR interacting protein 1)
- IMPDH1 (inosine monophosphate dehydrogenase 1)
- IFT140 (intraflagellar transport 140)
- CDHR1 (cadherin related family member 1)
- AHI1 (Abelson helper integration site 1)
- PCYT1A (phosphate cytidylyltransferase 1A, choline)
- TULP1 (TUB like protein 1)
- USH2A (usherin)
- IQCB1 (IQ motif containing B1)
- GRM6 (glutamate metabotropic receptor 6)
- RPE65 (retinoid isomerohydrolase RPE65)
- CNGB3 (cyclic nucleotide gated channel subunit beta 3)
- IFT38 (intraflagellar transport 38)
- GIGYF2 (GRB10 interacting GYF protein 2)
- RGS9 (regulator of G protein signaling 9)
- SLC38A8 (solute carrier family 38 member 8)

Set: Leber Congenital Amaurosis
